# negative regulation of transcription by competitive promoter binding

Organism: Homo sapiens
Source: Harmonizome dataset GO Biological Process Annotations 2023
Set type: biological process
Association: gene-biological process associations from curated gene annotations
Measurement: association by literature curation

Any process that stops, prevents, or reduces the frequency, rate or extent of DNA-dependent transcription using a mechanism that involves direct competition for interaction with a promoter binding site. (Gene Ontology, GO_0010944)

Genes (10):
BHLHE41 CREB1 DACH1 HHEX KDM2A MAD2L2 MUC1 PHB1 SMAD7 TFAP2A

Link: http://amigo.geneontology.org/amigo/term/GO_0010944
